Organism: Homo sapiens
Source: Harmonizome dataset CTD Gene-Disease Associations
Set type: disease
Association: gene-disease associations by manual literature curation
Measurement: association by literature curation

Genes (99):
- SAA1 (serum amyloid A1)
- TLR4 (toll like receptor 4)
- CRHR1 (corticotropin releasing hormone receptor 1)
- HLA-DMA (major histocompatibility complex, class II, DM alpha)
- SOD3 (superoxide dismutase 3)
- IL2 (interleukin 2)
- IFNG (interferon gamma)
- IL4 (interleukin 4)
- TNF (tumor necrosis factor)
- CD86 (CD86 molecule)
- CCL2 (C-C motif chemokine ligand 2)
- IL1B (interleukin 1 beta)
- CXCL8 (C-X-C motif chemokine ligand 8)
- IL6 (interleukin 6)
- MYC (MYC proto-oncogene, bHLH transcription factor)
- GCLM (glutamate-cysteine ligase modifier subunit)
- TXNRD1 (thioredoxin reductase 1)
- IL5 (interleukin 5)
- DNAJB4 (DnaJ heat shock protein family (Hsp40) member B4)
- CYP1A1 (cytochrome P450 family 1 subfamily A member 1)
- IL10 (interleukin 10)
- CCL4 (C-C motif chemokine ligand 4)
- NFKB1 (nuclear factor kappa B subunit 1)
- IL1A (interleukin 1 alpha)
- HMOX1 (heme oxygenase 1)
- VEGFA (vascular endothelial growth factor A)
- GCLC (glutamate-cysteine ligase catalytic subunit)
- CXCL1 (C-X-C motif chemokine ligand 1)
- RGS1 (regulator of G protein signaling 1)
- CCL3 (C-C motif chemokine ligand 3)
- HSPA6 (heat shock protein family A (Hsp70) member 6)
- GSR (glutathione-disulfide reductase)
- CSF2 (colony stimulating factor 2)
- ATF3 (activating transcription factor 3)
- NQO1 (NAD(P)H quinone dehydrogenase 1)
- SOD1 (superoxide dismutase 1)
- CXCR4 (C-X-C motif chemokine receptor 4)
- BCL2 (BCL2 apoptosis regulator)
- ICAM1 (intercellular adhesion molecule 1)
- PTGS2 (prostaglandin-endoperoxide synthase 2)
- JUN (Jun proto-oncogene, AP-1 transcription factor subunit)
- PMAIP1 (phorbol-12-myristate-13-acetate-induced protein 1)
- NFE2L2 (NFE2 like bZIP transcription factor 2)
- CXCL10 (C-X-C motif chemokine ligand 10)
- RELA (RELA proto-oncogene, NF-kB subunit)
- CDKN1A (cyclin dependent kinase inhibitor 1A)
- TP53 (tumor protein p53)
- CCL5 (C-C motif chemokine ligand 5)
- CAT (catalase)
- CASP3 (caspase 3)
- GSTP1 (glutathione S-transferase pi 1)
- STAT1 (signal transducer and activator of transcription 1)
- CXCL2 (C-X-C motif chemokine ligand 2)
- DUSP1 (dual specificity phosphatase 1)
- AKR1C2 (aldo-keto reductase family 1 member C2)
- CREM (cAMP responsive element modulator)
- CCR2 (C-C motif chemokine receptor 2)
- IL7R (interleukin 7 receptor)
- TRIB1 (tribbles pseudokinase 1)
- NFKBIA (NFKB inhibitor alpha)
- TGFB1 (transforming growth factor beta 1)
- IL12B (interleukin 12B)
- MAPK14 (mitogen-activated protein kinase 14)
- NOS2 (nitric oxide synthase 2)
- CREB1 (cAMP responsive element binding protein 1)
- MRPL35 (mitochondrial ribosomal protein L35)
- MPO (myeloperoxidase)
- SRXN1 (sulfiredoxin 1)
- TIMP1 (TIMP metallopeptidase inhibitor 1)
- MAPK1 (mitogen-activated protein kinase 1)
- ME1 (malic enzyme 1)
- PTP4A1 (protein tyrosine phosphatase 4A1)
- ALB (albumin)
- BAMBI (BMP and activin membrane bound inhibitor)
- PPARG (peroxisome proliferator activated receptor gamma)
- FECH (ferrochelatase)
- CASP9 (caspase 9)
- BCLAF1 (BCL2 associated transcription factor 1)
- FOSL1 (FOS like 1, AP-1 transcription factor subunit)
- PCNA (proliferating cell nuclear antigen)
- IL13 (interleukin 13)
- MT1A (metallothionein 1A)
- MAPK3 (mitogen-activated protein kinase 3)
- COX4I1 (cytochrome c oxidase subunit 4I1)
- CYP2E1 (cytochrome P450 family 2 subfamily E member 1)
- DDIT3 (DNA damage inducible transcript 3)
- TGIF1 (TGFB induced factor homeobox 1)
- TNFAIP3 (TNF alpha induced protein 3)
- CD40 (CD40 molecule)
- ESR1 (estrogen receptor 1)
- IL12RB1 (interleukin 12 receptor subunit beta 1)
- CCR5 (C-C motif chemokine receptor 5)
- AKT1 (AKT serine/threonine kinase 1)
- GADD45A (growth arrest and DNA damage inducible alpha)
- BST2 (bone marrow stromal cell antigen 2)
- MAPK8 (mitogen-activated protein kinase 8)
- GSTM5 (glutathione S-transferase mu 5)
- CYP3A4 (cytochrome P450 family 3 subfamily A member 4)
- BAX (BCL2 associated X, apoptosis regulator)

Gene set: Dermatitis, Contact
Link: http://ctdbase.org/detail.go?type=disease&acc=MESH:D003877
